Organism: Arabidopsis thaliana
Source: AGRIS AtRegNet

Confirmed direct targets, PMID 25533953 (3):
REV, PHB, AT4G27435

Unconfirmed direct targets, activated, PMID 25265867 (1):
VND7

Transcription factor: AT1G64620
